Organism: Homo sapiens
Source: CellMarker 2.0
Tissue: Thalamus
Condition: normal

Marker genes (4):
- GBX2 (gastrulation brain homeobox 2): experiment (PMID 30799279)
- OTX2 (orthodenticle homeobox 2): experiment (PMID 30799279)
- PAX6 (paired box 6): experiment (PMID 30799279)
- TCF7L2 (transcription factor 7 like 2): experiment (PMID 30799279)

Cell type: Thalamic cell, Thalamus
Papers: hESC-Derived Thalamic Organoids Form Reciprocal Projections When Fused with Cortical Organoids. Cell stem cell 2019 (PMID 30799279)
